Organism: Mus musculus
Source: miEAA, miRTarBase mature

microRNAs (1):
- mmu-miR-5101

microRNA set: Adgrl3
